Organism: Mus musculus
Source: ChIP-Atlas target genes
Method: ChIP-seq peaks within 1 kb of the transcription start site, averaged over public experiments; at most 1,000 genes are listed

Genes ranked by mean peak score (1000):
Crlf2, Snw1, Phf10, Polr2a, Asmt, Zfp961, Rif1, Naa16, Sspn, Eif2s2, Terf2, Hsd17b12, Dynlt2a2, Dynlt2a3, Ccnt2, Eif4a1, Hnrnpc, Resf1, Utp14b, Acsl3, Tcte3, Zfp984, Ermardl1, Cpsf6, Farsa,
Hjurp, A730008H23Rik, Mak16, Oasl1, Cnot1, Eed, Usp10, Rbm25, Hnrnpf, D8Ertd738e, Mapk1, Ermard, Ppp3cb, Sinhcaf, Hmgb2, Gins4, Ran, Usp7, Ermardl2, Ect2, Tm7sf3, Haus6, Kras, Crkl, Tsnaxip1,
Ranbp10, Nup133, Srp54c, Srp54b, Mad2l1, Rpl22l1, Ddx19a, Edc4, Trmt10c, Sf3b1, B3gnt5, Terf1, Myl4, Cdc27, Ctcf, Bmpr1a, Luc7l, Cfap20, Tra2a, Sulf2, Mrpl15, Cbfa2t2, Kdm5a, Stk38l, Zfand5,
Eef1a1, Tcerg1, Tbl1xr1, Hmgb1, Cox17, Csnk1a1, D16Ertd472e, Rpf2, Odc1, Hnrnpa3, Ankrd11, Srsf1, Ankrd12, Hexim2, Ska2, Ep300, Prpf8, Mtf1, Gtf2e2, Mrps35, Ptges3, Rps23, Chd8, Psmd7, Frg1,
Rps26, Zfp11, Coa6, Tma16, Mcm5, Ipo7, Atp6v1e1, Gm51425, Dars1, Klf2, Haus1, Arl6ip1, Rpl31, Pcbp1, Thoc1, Txnl1, Cep250, Ago2, Rpl8, Ppp1r15b, Rbm39, Rpl10a, Zfp268, Sugp2, Armc6,
Arnt, Stk38, Gtf2a1, Ywhae, Glg1, Cenpv, Pak2, Myl12a, Cnot3, Nars2, Tia1, Zfp617, Rsrp1, Aars1, Naca, 4930453N24Rik, Vcl, Vegfc, Nutf2, Ccnf, Fbxo22, Sec16a, Mcm2, Ddx39a, Cstf3,
Plekhg2, Tmem14c, Prr11, Tpm4, Sod1, Skp1, Rspry1, Psme3ip1, Ppp1r2, Mbtps1, Ube2i, Mt2, Dync1i2, Txnl4b, Dhx38, Zfp638, Gatad2a, Cct8, Pafah1b1, Larp4, Ppp2r5c, Srrm1, Parl, Brf2, U2af1,
Nufip2, Gpbp1, Rps27l, H2az1, Srrt, Dnajb1, Cdca4, Tut7, Psph, Psmc6, Eif6, Cct6a, Tle4, Gemin4, Dbil5, Hnrnpa0, Plpbp, Caprin1, Styxl1, Pabpc1, Mdh2, Snrpe, Tmem80, Sdhaf4, Pspc1,
Deaf1, Trap1, Rpl23, Micu3, Ubxn7, Eif2s1, Atp6v1d, Anapc1, Top2a, Abhd10, Slc30a6, Nup188, Jag2, Ei24, Dolk, Tesk2, Pum1, Iqch, Incenp, Aagab, Txnl4a, Rfx1, Mphosph8, Naa12, Gpatch8,
Rfwd3, Hnrnpul1, Nup93, Nelfcd, Taf15, Clns1a, Cdc23, Ythdf1, Rps17, Trim24, Necap1, Fbxw9, Selenot, Nob1, Mrpl17, Zfp994, Npm1, Cbr4, Anapc10, Abce1, Taf7, Dstn, Smu1, Gpx1, Gm10033,
Ppig, Gsr, Ccnh, Zc3h10, Rpl41, Ppp2ca, Polr2b, Noa1, Cox5a, Cdv3, Xpo6, Zmym1, Wsb1, Rab8a, Zfp991, Nras, Cox7a2l, Yju2b, Serac1, Mettl25, Gtf2h5, Ccdc59, Sf3b5, Lamp1, Eef1e1,
Slc9a1, Kctd9, Drg1, Cdca2, Med15, Enah, Bub1, Irf1, Mtpap, Cdt1, Asah1, Tomm70a, Wbp11, BC049715, Ssr1, Selenof, Hs2st1, Timm17a, Hint1, Zmynd12, Ppcs, Rps16, Mta2, M6pr, Ddx1,
Ddx5, Cep95, Aldoa, Top3b, Sbno1, Yae1d1, Rrs1, Mthfd2, Timm44, Fbrsl1, Ambra1, Gnpat, Fsaf1, Mt1, Ubtf, Strap, Shq1, Rnf2, Cog7, Sipa1l2, Kif15, Dnajb12, 1110059G10Rik, Rras2, Ints10,
Matr3, Dlc1, Banp, Sgo1, Acsl1, Tpx2, Sugct, Mplkip, H3c6, H3f3a, Atad5, Rnf169, Pa2g4, Utp3, Polr1f, Pus10, Rbpj, Ssbp1, Rbm5, Oaz1, Eftud2, Dnaaf19, Msmo1, Trappc5, Psme4,
Uri1, Setd2, Ist1, Wdr77, Atp5pb, Trmt2a, Tango6, Rnf168, Ranbp1, Zfp882, Oxa1l, Wdr45b, Nup107, Hnrnpd, H2ax, G3bp2, Nprl3, Immt, Akip1, Cdc5l, Actb, Rad21, Ebag9, Psmf1, Xpo1,
Tubgcp3, Smarca5, Rsl1d1, Gpr19, C1d, Zcchc8, Mettl2, Ube2d3, Magoh, Hinfp, Atxn1l, Tra2b, Hbs1l, Cbfb, Sin3b, Tmco1, Supt16, Mmaa, Clcn3, Appbp2, Ddx52, Zfp930, Ndufa6, Gpt2, Ercc4,
Dbr1, Rraga, Znfx1, Rbis, Zbtb44, Xpc, Lsm3, Bcl2l13, Serinc1, Ndufv1, Srp54a, Rbm26, Uqcrb, Ramacl, Zfp97, Eif3a, Slc19a2, Dus4l, Cog5, Rpl6, Psmd8, Calr, Sec13, Ints13, Fgfr1op2,
Cyb5b, Ppp1r8, Manbal, Prc1, Dnajb6, Spc25, Smndc1, Gm14326, Wwp1, Fnbp4, Zfp207, Eef2kmt, Brd1, Ndufs7, Ndufc2, Kansl1, Haus4, Calu, Atp5mg, Wee1, Pogz, Selenoh, Usp45, Tbrg1, Psat1,
Ociad1, Efr3a, Rpl21, Nf2, Rpl5, Ppp2cb, Kbtbd2, Dhx40, Ttf1, Prkci, Ndufb1, Cpsf2, Tinf2, H3f3b, Canx, Inip, Tasor, Nabp1, Snrpb2, Iah1, Nfatc3, Ilf2, Gm38396, Faf2, Ccnt1,
Cenpw, Zfp943, Zfp942, Nat10, Ccdc14, Ulk1, Tex10, Sugp1, Mau2, Riok3, Prpf38a, Orc1, Map3k7, Leprot, Zswim3, Ptma, Dhx9, Alkbh5, Acot8, Ythdf2, Prmt7, Itch, Clk1, Gtf2b, Stag1,
Pus7, Palb2, Nfe2l2, Mrpl12, Dctn5, Kirrel1, Ddx23, Ddhd2, Cyfip1, Rps29, Ppp4r2, Susd6, Scaf11, Pms1, Ormdl1, Mtbp, Mrpl13, Lta4h, Hnrnpm, Atp5me, Twf1, Mrpl53, Map1s, Eif5, Ccdc15,
Ybey, Rpl27a, Mcm3ap, Suz12, Smad1, Ska3, Rpl9, Pdf, Mrpl57, Lias, Ddb1, Cdc42se2, Scrn3, Ptcd1, Klf5, Cpsf4, Cirsr, Bms1, Rsrc2, Kntc1, Ftl1, Rps3a1, Sec62, Ppid, Adss,
Ubxn1, Rnf166, Lifr, Hnrnph3, Ctu2, Chchd1, Anp32e, Smarcc2, Slc25a40, Imp3, Dbf4, Vamp1, Poln, Naa15, Haus3, Gpank1, Csnk2b, Sp3, Upf1, Tjp2, Snrpa1, Phlda3, Fastkd1, Kcmf1, Golga7,
Ppp1ccb, Ppp1cc, Cdkn1b, Atg7, Rpap1, Gtf3c3, Nup153, Gars1, Cdk10, Ankrd10, Timm8b, Sdhd, Rbmxl2, Hmox1, Cfl2, Cdkn2aip, Adipor2, Utp20, Sumo1, Rpl28, Ptcd2, Pdcd11, Mrps27, Gm27021, Emc8,
Cox4i1, Atp5mk, Rabl3, Pbld2, Gtf2e1, Arl14ep, 1810009A15Rik, Slc18a1, Elp1, Dmac1, Atp6v1g1, Atp6v1b2, Abitram, Tspyl1, Rybp, Rnf115, Psma8, Polr3c, Snrnp48, Slc25a15, Ptp4a2, Nsun6, Nop14, Grk4, Eif2b3,
Cdk5rap1, Arl5b, Rbm12b1, Ddx49, Cope, Rrp12, Rapgef6, Psma5, Gtf2a2, Rnf170, Hook3, Rpl15, Rfesd, Opa1, Nkiras1, Esrra, Dck, 4921524J17Rik, Snrpb, Eef1ece2, Eef1akmt4, Alg3, Rtn4, Actn4, Tmem33,
Impa1, Golph3, Atp5mc3, Arhgap19, Srprb, Rpl11, Rhbdd3, Rfc5, Psmd3, Ewsr1, Cdca7, Arf4, Zfp426, Tubgcp6, Sumo2, Prmt5, Ift52, Eif4g2, R3hcc1, Szt2, Snrpd3, Rpl32, Psmd12, Med8, Gucd1,
Ubald1, Slc25a3, Zbtb8a, Gins3, Cstf1, Aurka, Ppp2r5a, Ubr2, Trp53inp1, Nudcd3, Hmgxb4, Zfp1, Arf1, Son, Sdad1, Rplp1, Baz1b, Ahctf1, Zfp958, Pus1, Mtr, Lsm5, Epb41l5, Ahcyl1, Rps20,
Kti12, Arpc2, Robo1, Pard3, Hikeshi, Brpf1, Api5, Thap1, Rap2a, Znrf1, Slc25a22, Glo1, Pigl, Ncor1, Eif4g1, Aldh3a2, Zcchc7, Xpnpep3, St13, Clpp, Abcf2, Nfu1, Ndufa2, Ik, Dhx15,
Ddx39b, Rps13, Mageb3, Fbxo30, Eif3h, Ctdspl2, Bcat1, Dynlt2b, Siva1, Nsmce4a, Lrch1, Ap1g1, Zfp963, Yap1, Pradc1, Ndufc1, Chordc1, Cct7, Adnp2, Zfp141, Trmt6, Mcm8, Klhl8, Fkbp4, Zbtb8os,
Siah1a, Rbbp4, Pbk, Mrpl20, Dus2, Ddx28, Trim37, Timmdc1, Rpl18a, Nxt1, Hspa9, Atg4d, Ppp2r2d, Ppp1cb, Net1, Mapk1ip1, H3c7, Atrx, Cd164, Psma6, Acly, Tead1, Slc1a4, Hspa4, Akap8,
Xpo5, Polh, Cdkal1, Sra1, Gjc1, Rbpms, Rab1a, Mecr, Atp5f1b, Atad2, Adsl, Aarsd1, Syncrip, Polr2c, Pdcd5, Ncapd2, Mterf1a, Mrpl51, Eif4e2, Tomm20, Sec11a, Rbsn, Jpt1, Gtf2f2, Wapl,
Strn3, Ndufv2, Hells, Cited2, Champ1, Ap4s1, Zfp982, Smyd5, Tmbim4, Polr2j, Pnpla6, Saal1, Psmd6, Mybl2, Lsm10, Llph, Kdm5c, Igf2bp1, Sf3b3, Prpf4, Mettl16, Cog4, Cdc26, Zfp74, Jagn1,
Impdh2, Gins2, Ddit4, Supt20, Snap29, Pi4ka, Gmps, Dusp16, Capza1, Anxa11, Rubcn, Dzip3, Cip2a, Arl8b, Zkscan3, Zbtb21, Ranbp3, Prrc2c, Parp9, Dtx3l, BC005537, Hnrnpr, Usp53, Tollip, Slc41a1,
Rrm1, Rps27a, Clhc1, Chd1, Swi5, Setx, Rbm15, Golga2, Cdh1, Sh3gl1, Setd6, Parpbp, Nup37, Gpcpd1, Sdha, Mdp1, Fem1c, Crebl2, Ccdc127, Sec61a1, Nfat5, Nopchap1, Yars1, S100pbp, Ppp1r12a,
Lsm14a, Cops8, Cep55, Rpl12, Lrsam1, Leprotl1, Bid, Rpl35a, Prkdc, Mcm4, Iqcg, Gcsh, Ddx17, Psmd4, Ppm1b, Tlk1, Pcf11, Brip1, Birc6, Anapc11, Alyref, Lman2, Gnb1, Baz2b, Sde2,
Med18, H3c3, Trim23, Trappc13, Timm23, Shld3, Parg, Herc4, Vps41, Tmpo, Rab2a, Ctnnb1, Wdr43, Mtif2, Med26, Cox6c, Rps5, Mov10, Klf6, Tfam, Lmnb1, Smarce1, Rab11b, Immp2l, Stat3,
Rida, Ppp1r10, Pop1, Mrps18b, Map3k12, Gm6712, Epb41l4a, 4833420G17Rik, Atg5, Tatdn3, Sltm, Sephs2, Nsl1, Nae1, Mrpl19, H4f16, Gss, Ca7, Smc2, Pdhb, Thoc2l, Sass6, Msh3, Dtd2, Dhfr,
Cyb5r1, Ctnna3, Uchl5, Ro60, Paip2, Tax1bp3, Scamp3, Lamtor5, Emc6, Cnpy1, Cks2, Slc20a1, Rpl36, Tex14, Tcea1, Slc10a7, Rbmxl1, Ptpa, Pmm1, Crat, Srpra, Msh2, Mrpl39, Kctd5, Foxred1,
Tmem17, Swap70, Mis18bp1, Lrrc58, Nudcd2, Luc7l2, Hmmr, Vrk1, Tmem192, Aqr, Agbl5, Zscan25, Taf13, Fam53a, Ddx42, Ccdc47, Jpt2, Mybbp1a, Pex39, Vps39, Mis18a, Mfn1, Ctnna1, Actg1, Triap1

Factor: Ing5 (inhibitor of growth family, member 5)
